PD002219
Homo sapiens, Probes & Drugs

Targets (12):
- KDM4E (lysine demethylase 4E): biochemical pActivity 4.75
- KMT2A (lysine methyltransferase 2A): biochemical pActivity 4.5
- MAPT (microtubule associated protein tau): biochemical pActivity 5.0
- MAPK1 (mitogen-activated protein kinase 1): biochemical pActivity 4.55
- MEN1 (menin 1): biochemical pActivity 4.5
- BOTA: covalent
- CYP3A4 (cytochrome P450 family 3 subfamily A member 4): biochemical pActivity 4.6
- HKDC1 (hexokinase domain containing 1): biochemical pActivity 5.52
- RORC (RAR related orphan receptor C): biochemical pActivity 5.45
- FBXO3 (F-box protein 3): biochemical pActivity 5.15
- TP53 (tumor protein p53): biochemical pActivity 4.65
- USP2 (ubiquitin specific peptidase 2): biochemical pActivity 5.1
